Organism: Homo sapiens
Source: Enrichr library BioPlex 2017
Set type: proteins that physically interact with the named protein or belong to its complex
Resource: http://bioplex.hms.harvard.edu/

Genes (30):
- IL31RA (interleukin 31 receptor A)
- LACC1 (laccase domain multifunctional purine nucleosidase 1)
- OFCC1 (orofacial cleft 1 candidate 1 (pseudogene))
- GDF5 (growth differentiation factor 5)
- SGO2 (shugoshin 2)
- NSMAF (neutral sphingomyelinase activation associated factor)
- MAS1 (MAS1 proto-oncogene, G protein-coupled receptor)
- TBC1D14 (TBC1 domain family member 14)
- ARL11 (ARF like GTPase 11)
- SETDB2 (SET domain bifurcated histone lysine methyltransferase 2)
- OAZ3 (ornithine decarboxylase antizyme 3)
- FLYWCH2 (FLYWCH family member 2)
- CPLX3 (complexin 3)
- TFG (trafficking from ER to golgi regulator)
- DOLPP1 (dolichyldiphosphatase 1)
- SMARCD1 (SWI/SNF related BAF chromatin remodeling complex subunit D1)
- RAB11B (RAB11B, member RAS oncogene family)
- GPBP1 (GC-rich promoter binding protein 1)
- FBXL4 (F-box and leucine rich repeat protein 4)
- FOXP2 (forkhead box P2)
- B3GALNT1 (beta-1,3-N-acetylgalactosaminyltransferase 1 (Globoside blood group))
- HOOK1 (hook microtubule tethering protein 1)
- HEATR1 (HEAT repeat containing 1)
- RASGRP4 (RAS guanyl releasing protein 4)
- RAB11FIP4 (RAB11 family interacting protein 4)
- CAMKMT (calmodulin-lysine N-methyltransferase)
- KIF3A (kinesin family member 3A)
- SYT16 (synaptotagmin 16)
- MMACHC (metabolism of cobalamin associated C)
- SINHCAF (SIN3-HDAC complex associated factor)

Set: SELENBP1
